Organism: Homo sapiens
Source: DisGeNET, all sources
Class: Neoplastic Process

Score 0.3 or more (2):
NRAS MC1R

Score below 0.1, mostly text-mined (5):
- BRAF (B-Raf proto-oncogene, serine/threonine kinase)
- GPC3 (glypican 3)
- HTC2 (hypertrichosis 2 (generalized, congenital))
- MET (MET proto-oncogene, receptor tyrosine kinase)
- FGF23 (fibroblast growth factor 23)

Disease: Congenital melanocytic nevus
UMLS: C1318558
